Gene set: xy body
Species: Homo sapiens
Database: Harmonizome dataset COMPARTMENTS Curated Protein Localization Evidence Scores
Description: A structure found in a male mammalian spermatocyte containing an unpaired X chromosome that has become densely heterochromatic, silenced and localized at the nuclear periphery. (Gene Ontology, GO_0001741)
Set type: cellular component
Association: protein-cellular component associations by integrating evidence from manual literature curation
Measurement: association by literature curation

Genes (12):
- SMARCC1 (SWI/SNF related BAF chromatin remodeling complex subunit C1)
- ESCO2 (establishment of sister chromatid cohesion N-acetyltransferase 2)
- SIN3B (SIN3 transcription regulator family member B)
- ATR (ATR checkpoint kinase)
- UBE2A (ubiquitin conjugating enzyme E2 A)
- UBE2B (ubiquitin conjugating enzyme E2 B)
- PBX4 (PBX homeobox 4)
- SMARCB1 (SWI/SNF related BAF chromatin remodeling complex subunit B1)
- DMRTC2 (DMRT like family C2)
- MAEL (maelstrom spermatogenic transposon silencer)
- H2AX (H2A.X variant histone)
- RAD18 (RAD18 E3 ubiquitin protein ligase)
